# Irf3 (interferon regulatory factor 3)

Organism: Mus musculus
Source: TransmiR v3, ChIP-seq

Level 1: binding at a predicted promoter (62):
mmu-mir-142b, mmu-mir-9b-2, mmu-mir-151, mmu-mir-6928, mmu-mir-7078, mmu-mir-6957, mmu-mir-466j, mmu-mir-3473d, mmu-mir-5104b, mmu-mir-7087, mmu-mir-7059, mmu-mir-200c, mmu-mir-3084-1, mmu-mir-6386, mmu-mir-1893, mmu-mir-3088, mmu-mir-101a, mmu-mir-664, mmu-mir-12196, mmu-mir-5119, mmu-mir-12188, mmu-mir-7035, mmu-mir-12191, mmu-mir-7659, mmu-mir-7077,
mmu-mir-874, mmu-mir-7671, mmu-mir-6959, mmu-mir-12201, mmu-mir-155, mmu-mir-1668, mmu-mir-3100, mmu-mir-6963, mmu-mir-12198, mmu-mir-101c, mmu-mir-6236, mmu-mir-7681, mmu-mir-6974, mmu-mir-1963, mmu-mir-8120, mmu-mir-12186, mmu-mir-6961, mmu-mir-6899, mmu-mir-142a, mmu-mir-6546, mmu-mir-698, mmu-mir-6361, mmu-mir-103-2, mmu-mir-196a-2, mmu-mir-6398,
mmu-mir-7023, mmu-mir-8107, mmu-mir-7031, mmu-mir-7012, mmu-mir-12185, mmu-mir-6988, mmu-mir-7658, mmu-mir-1948, mmu-mir-6896, mmu-mir-6376, mmu-mir-5135, mmu-mir-141

Level 2: binding at a promoter supported by high-throughput data (20):
mmu-let-7g, mmu-mir-1957a, mmu-mir-207, mmu-mir-223, mmu-mir-3064, mmu-mir-30c-1, mmu-mir-30e, mmu-mir-3473g, mmu-mir-3535, mmu-mir-5101, mmu-mir-5122, mmu-mir-5124a, mmu-mir-6911, mmu-mir-7026, mmu-mir-7042, mmu-mir-7067, mmu-mir-7069, mmu-mir-7086, mmu-mir-7090, mmu-mir-7661
